Organism: Mus musculus (genes given as human orthologs)
Source: Harmonizome dataset MPO Gene-Phenotype Associations
Set type: phenotype
Association: gene-phenotype associations from phenotyping studies of knockout mice
Measurement: association by various assays depending on phenotype

Genes (182):
AATF, ACTR3, AHCTF1, ALKBH1, ARNT, ARPC3, ATAD3A, ATP6V0C, AURKA, AURKB, BARD1, BIRC5, BMP5, BPTF, BRCA1, BRD4, BRK1, BUB1B, BUB3, C3, CDC25A, CDC7, CDH1, CDK1, CDKN1C,
CDX2, CENPA, CHD8, CHM, CNOT3, COPS2, COPS3, COPS5, CR1L, CSNK2B, CTCF, CTNNA1, CTNNB1, CUL3, CUL7, CXXC1, DAD1, DHX9, DMBT1, DNM1L, DNMT3L, ECT2, EGFR, EGLN1, EHMT2,
ELAVL1, ELF5, EMG1, ENPP2, EOMES, EPCAM, ERF, ESPL1, ESRRB, ETS2, EVX1, FBXL5, FBXO5, FEN1, FGFR2, FRS2, FZR1, GAB1, GMNN, GNL3, GNPNAT1, H2AZ1, HAND1, HEMK2, HGF,
HNF1B, HSPA5, IL11RA, INCENP, ITGB1, ITGB3, ITGB7, KDM6A, KLF5, KRT8, LAMA1, LAMB1, LIN9, MAD2L1, MAP2K1, MAPK1, MAPK14, MBTPS1, MCM10, MDFI, MED1, MET, MFN2, MIS18A, MNAT1,
MTOR, MYBBP1A, MYBL2, NANOG, NBN, NCOA6, NDEL1, NDUFA13, NELFB, NF2, NOC3L, NODAL, NUP214, NUSAP1, PBRM1, PCYT1A, PDCD2, PIKFYVE, PLAC1, PLCB3, PMM2, PNPLA6, POLD1, POLR1B, POMT2,
POT1, POU2F1, POU5F1, PPARG, PPP1R8, PPP4C, PPRC1, PRDM1, PTPN11, RACGAP1, RAE1, RANGAP1, RECQL4, RPL38, RPTOR, RTEL1, RYBP, SALL4, SENP2, SERPINB5, SMAD2, SMAD4, SMARCA5, SMARCC1, SMCHD1,
SMN1, SNAP23, SNX13, SOCS3, SOX2, SPINT1, SRSF3, SSB, SSRP1, TADA3, TAF10, TAF8, TBXT, TEAD4, TERF1, TFAP2C, TFDP1, TGS1, THBD, THOC1, TPT1, TRRAP, TSIX, TTPA, TXNRD1,
UBA3, UBE2I, VPS53, WDR36, ZNF24, ZNF830, ZPR1

Gene set: abnormal blastocyst morphology
any structural anomaly of the preimplantation embryo of mammals consisting of a hollow sphere of cells with an outer cell layer (trophoblast) that forms the placenta, a fluid-filled cavity (blastocoele), and a cluster of cells on the interior (the inner cell mass) that forms the embryo (Mammalian Phenotype Ontology, MP_0004957)
Link: http://www.informatics.jax.org/searches/Phat.cgi?id=MP:0004957
